Gene set: PMC3061960__F5
Species: Homo sapiens
Database: Harmonizome dataset PFOCR Pathway Figure Associations 2024
Description: NFKB activation in B cells (Pathway Figure Optical Character Recognition, )
Study: PMC3061960
Link: https://pfocr.wikipathways.org/figures/PMC3061960__F5.html
Set type: pathway
Association: protein-pathway associations extracted from figures in published literature
Measurement: association by literature curation

Genes (8):
- BCL10 (BCL10 immune signaling adaptor)
- BCR (BCR activator of RhoGEF and GTPase)
- CARD11 (caspase recruitment domain family member 11)
- IRAK1 (interleukin 1 receptor associated kinase 1)
- IRAK4 (interleukin 1 receptor associated kinase 4)
- MALT1 (MALT1 paracaspase)
- RELA (RELA proto-oncogene, NF-kB subunit)
- TLR4 (toll like receptor 4)
